# sodium channel activity

Organism: Danio rerio
Source: Gene Ontology annotations
Aspect: molecular function
Evidence codes: IBA biological aspect of ancestor; IEA electronic annotation

Enables the energy-independent facilitated diffusion of a sodium ion through a transmembrane aqueous pore or channel.

Genes annotated directly (1):
- pkd2l1 (polycystic kidney disease 2-like 1): enables, IBA

Genes annotated directly: enables, IEA (6):
asic4b asic1a asic2 asic1b asic1c asic4a

Further genes annotated to more specific terms (16):
- cacna1fa (calcium voltage-gated channel subunit alpha1 Fa)
- grik1a (glutamate ionotropic receptor kainate type subunit 1a)
- grik1b (glutamate ionotropic receptor kainate type subunit 1b)
- grik2 (glutamate ionotropic receptor kainate type subunit 2)
- grik3 (glutamate ionotropic receptor kainate type subunit 3)
- grik4 (glutamate ionotropic receptor kainate type subunit 4)
- grik5 (glutamate ionotropic receptor kainate type subunit 5)
- pkd2 (polycystic kidney disease 2)
- scn12aa (sodium channel, voltage gated, type XII, alpha a)
- scn1lab (sodium channel, voltage-gated, type I like, alpha b)
- scn4aa (sodium channel, voltage-gated, type IV, alpha, a)
- scn4ab (sodium channel, voltage-gated, type IV, alpha, b)
- scn8aa (sodium channel, voltage gated, type VIII, alpha subunit a)
- scn8ab (sodium channel, voltage gated, type VIII, alpha subunit b)
- si:ch211-264f5.8 (si:ch211-264f5.8)
- tpcn1 (two pore segment channel 1)

Identifier: GO:0005272
Parent terms: is a monoatomic cation channel activity; is a sodium ion transmembrane transporter activity
Child terms with annotated genes: voltage-gated sodium channel activity (10); ligand-gated sodium channel activity (14)
